triose-phosphate isomerase activity
Candida albicans SC5314, Gene Ontology annotations

Catalysis of the reaction: D-glyceraldehyde 3-phosphate = dihydroxyacetone phosphate.

Identifier: GO:0004807
Parent terms: is a intramolecular oxidoreductase activity, interconverting aldoses and ketoses
Aspect: molecular function
Evidence codes: IBA biological aspect of ancestor

Genes annotated directly (1):
- TPI1 (triose-phosphate isomerase): enables, IBA
